Organism: Schizosaccharomyces pombe
Source: PomBase single-locus phenotype annotations

Genes whose perturbation gives this phenotype (4):
- mmi1 (YTH family RNA-binding protein Mmi1): mmi1delta (deletion, Chromatin immunoprecipitation experiment) PMID:22144463
- red1 (protein Red1): red1delta (deletion, Chromatin immunoprecipitation experiment) PMID:22144463
- rrp6 (exosome 3'-5' exoribonuclease subunit Rrp6): rrp6delta (deletion, Chromatin immunoprecipitation experiment) PMID:22144463
- ssm4 (dynactin microtubule-binding subunit, p150-Glued Ssm4): ssm4-DSRdelta (other, Not assayed or wild type, Chromatin immunoprecipitation experiment) PMID:22144463

Phenotype: abolished histone H3-K9 dimethylation at heterochromatin island at meiotic gene during vegetative growth
A cellular process phenotype observed in the vegetative growth phase of the life cycle in which dimethylation of lysine at position 9 of histone H3 does not occur at heterochromatin islands near genes that are normally expressed during the meiotic cell cycle.
Identifier: FYPO:0007530
Synonyms: abolished histone H3 K9 dimethylation at heterochromatin island at meiotic gene during vegetative growth; abolished histone H3-K9 dimethylation at heterochromatin island at meiosis gene during vegetative growth; abolished histone H3K9 dimethylation at heterochromatin island at meiotic gene during vegetative growth; abolished histone H3K9me2 at heterochromatin island at meiotic gene during vegetative growth; histone H3-K9 dimethylation abolished at heterochromatin island at meiotic gene during vegetative growth
Parent terms: is a abolished histone H3-K9 methylation during vegetative growth
